Organism: Homo sapiens
Source: Harmonizome dataset PFOCR Pathway Figure Associations 2023
Set type: pathway

Genes (8):
- DGCR8 (DGCR8 microprocessor complex subunit)
- DICER1 (dicer 1, ribonuclease III)
- DROSHA (drosha ribonuclease III)
- RAN (RAN, member RAS oncogene family)
- SCAP (SREBF chaperone)
- SNIP1 (Smad nuclear interacting protein 1)
- TARBP2 (TARBP2 subunit of RISC loading complex)
- TNRC6A (trinucleotide repeat containing adaptor 6A)

Set: PMC2783774__F4
miRNA process pathway (Pathway Figure Optical Character Recognition, )
Study: PMC2783774
Link: https://pfocr.wikipathways.org/figures/PMC2783774__F4.html
